# hsa-miR-5006-3p

Organism: Homo sapiens
Source: DIANA-TarBase v9

Targets supported by HITS-CLIP (71):
- POU3F2 (POU class 3 homeobox 2)
- CPD (carboxypeptidase D)
- SMARCC2 (SWI/SNF related BAF chromatin remodeling complex subunit C2)
- CRACD (capping protein inhibiting regulator of actin dynamics)
- ZBTB18 (zinc finger and BTB domain containing 18)
- ALG6 (ALG6 alpha-1,3-glucosyltransferase)
- SKIL (SKI like proto-oncogene)
- ENAH (ENAH actin regulator)
- ARID1B (AT-rich interaction domain 1B)
- NAA35 (N-alpha-acetyltransferase 35, NatC auxiliary subunit)
- SF3A1 (splicing factor 3a subunit 1)
- PBDC1 (polysaccharide biosynthesis domain containing 1)
- GPHN (gephyrin)
- SNX18 (sorting nexin 18)
- MPZL1 (myelin protein zero like 1)
- PEX5L (peroxisomal biogenesis factor 5 like)
- GUCY1A1 (guanylate cyclase 1 soluble subunit alpha 1)
- SEZ6 (seizure related 6 homolog)
- WASF2 (WASP family member 2)
- FAM76A (family with sequence similarity 76 member A)
- MMAB (metabolism of cobalamin associated B)
- HECW2 (HECT, C2 and WW domain containing E3 ubiquitin protein ligase 2)
- CYLD (CYLD lysine 63 deubiquitinase)
- SGTA (small glutamine rich tetratricopeptide repeat co-chaperone alpha)
- FBXO30 (F-box protein 30)
- INA (internexin neuronal intermediate filament protein alpha)
- SETD2 (SET domain containing 2, histone lysine methyltransferase)
- XPA (XPA, DNA damage recognition and repair factor)
- ADD2 (adducin 2)
- ARHGAP35 (Rho GTPase activating protein 35)
- ZNF407 (zinc finger protein 407)
- CTR9 (CTR9 component of Paf1/RNA polymerase II complex)
- CKAP5 (cytoskeleton associated protein 5)
- ADGRB3 (adhesion G protein-coupled receptor B3)
- PDZD2 (PDZ domain containing 2)
- ABR (ABR activator of RhoGEF and GTPase)
- ZMYM4 (zinc finger MYM-type containing 4)
- CACNB4 (calcium voltage-gated channel auxiliary subunit beta 4)
- ARRDC3 (arrestin domain containing 3)
- SCAPER (S-phase cyclin A associated protein in the ER)
- BCL2 (BCL2 apoptosis regulator)
- PIN1 (peptidylprolyl cis/trans isomerase, NIMA-interacting 1)
- POLDIP3 (DNA polymerase delta interacting protein 3)
- DCC (DCC netrin 1 receptor)
- NAV2 (neuron navigator 2)
- AMBRA1 (autophagy and beclin 1 regulator 1)
- IRGQ (immunity related GTPase Q)
- ROBO1 (roundabout guidance receptor 1)
- MACF1 (microtubule actin crosslinking factor 1)
- PGK1 (phosphoglycerate kinase 1)
- ARHGAP21 (Rho GTPase activating protein 21)
- PIK3CB (phosphatidylinositol-4,5-bisphosphate 3-kinase catalytic subunit beta)
- RETREG1 (reticulophagy regulator 1)
- ENSG00000289517
- DDI2 (DDI proteasomal shuttling factor 2)
- PCGF3 (polycomb group ring finger 3)
- RSRP1 (arginine and serine rich protein 1)
- LRP8 (LDL receptor related protein 8)
- ZNF84 (zinc finger protein 84)
- ZNF281 (zinc finger protein 281)
- STMN2 (stathmin 2)
- WASL (WASP like actin nucleation promoting factor)
- SLC8A3 (solute carrier family 8 member A3)
- ATAT1 (alpha tubulin acetyltransferase 1)
- HMGN3 (high mobility group nucleosomal binding domain 3)
- ENSG00000285827
- ATOSB (atos homolog B)
- EPB41L1 (erythrocyte membrane protein band 4.1 like 1)
- PIAS1 (protein inhibitor of activated STAT 1)
- AGAP1 (ArfGAP with GTPase domain, ankyrin repeat and PH domain 1)
- KMT2A (lysine methyltransferase 2A)
